# Behcet's disease

Organism: Homo sapiens
Source: DISEASES (Jensen lab), knowledge channel; confidence from 1 to 5

An autoimmune disease that is characterized by mucocutaneous manifestations, including recurrent oral and genital ulcerations, ocular manifestations, especially chronic relapsing uveitis, and systemic vasculitis involving arteries and veins of all sizes.

Genes annotated directly (3):
- SAA2 (serum amyloid A2): confidence 4, AmyCo
- HLA-B (major histocompatibility complex, class I, B): confidence 5, MedlinePlus
- SAA1 (serum amyloid A1): confidence 4, AmyCo

Identifier: DOID:13241
Synonyms: Adamantiades-Behcet disease; Adamantiades-Behcet Diseases; BD; Behcet's Syndrome; Behcet disease; Behcet Syndrome
Parent terms: is a autoimmune disease of cardiovascular system; is a anterior uveitis; is a mouth disease; is a primary immunodeficiency disease; is a vasculitis; is a Hereditary Autoinflammatory Diseases; is a vascular skin disease
